Organism: Sus scrofa
Source: Gene Ontology annotations
Aspect: molecular function
Evidence codes: IBA biological aspect of ancestor; IEA electronic annotation

Genes annotated directly (4):
- SLC8A2 (solute carrier family 8 member A2): enables, IEA; IBA
- SLC8B1 (solute carrier family 8 member B1): enables, IBA; IEA
- SLC8A1 (solute carrier family 8 member A1): enables, IEA; IBA
- SLC8A3 (solute carrier family 8 member A3): enables, IEA; IBA

Further genes annotated to more specific terms (5):
SLC24A1, SLC24A5, SLC24A2, SLC24A3, SLC24A4

GO term: calcium:sodium antiporter activity
Enables the transfer of a solute or solutes from one side of a membrane to the other according to the reaction: Ca2+(in) + Na+(out) = Ca2+(out) + Na+(in).
Identifier: GO:0005432
Synonyms: sodium/calcium exchanger
Parent terms: is a sodium ion transmembrane transporter activity; is a calcium:monoatomic cation antiporter activity
Child terms with annotated genes: calcium, potassium:sodium antiporter activity (5)
